Organism: Pseudomonas aeruginosa PAO1
Source: Gene Ontology annotations
Aspect: molecular function
Evidence codes: IBA biological aspect of ancestor

Genes annotated directly (2):
- PA0419 (16S ribosomal RNA methyltransferase RsmE): enables, IBA
- PA5071 (16S ribosomal RNA methyltransferase RsmE): enables, IBA

GO term: rRNA (uridine-N3-)-methyltransferase activity
Catalysis of the reaction: S-adenosyl-L-methionine + rRNA = S-adenosyl-L-homocysteine + rRNA containing N3-methyluridine.
Identifier: GO:0070042
Parent terms: is a N-methyltransferase activity; is a rRNA (uridine) methyltransferase activity
